# PMC6927537 F2

Organism: Homo sapiens
Source: Enrichr library PFOCR Pathways 2023
Set type: genes read from a pathway figure of a published paper
Resource: https://pfocr.wikipathways.org/

Genes (26):
NRAS, FLT3, PDGFRB, INS, MAK, NTRK3, MTOR, JAK1, ABL1, CRLF2, JAK3, TYK2, PDGFRA, LYN, EPO, CSF1R, ABL2, KRAS, ETV6, IL2RB, FGFR1, EPOR, INS2, ZMYM2, JAK2,
CRKL

Study: PMC6927537
